microRNA set: NONMMUG043964
Species: Mus musculus
Database: miEAA, NPInter mature

microRNAs (4):
- mmu-miR-582-5p
- mmu-miR-7670-3p
- mmu-miR-7a-5p
- mmu-miR-7b-5p
